visible
Homo sapiens, Harmonizome dataset GeneRIF Biological Term Annotations

Set type: biological term
Association: gene-biological term associations from literature-supported statements describing functions of genes
Measurement: association by literature curation

Genes (22):
- BEST1 (bestrophin 1)
- PRKDC (protein kinase, DNA-activated, catalytic subunit)
- RIGI (RNA sensor RIG-I)
- SNCA (synuclein alpha)
- CYP1B1 (cytochrome P450 family 1 subfamily B member 1)
- HFE (homeostatic iron regulator)
- PSEN1 (presenilin 1)
- GDF15 (growth differentiation factor 15)
- APP (amyloid beta precursor protein)
- SPINK5 (serine peptidase inhibitor Kazal type 5)
- ARPC3 (actin related protein 2/3 complex subunit 3)
- VEGFA (vascular endothelial growth factor A)
- CMA1 (chymase 1)
- HGF (hepatocyte growth factor)
- CYP11A1 (cytochrome P450 family 11 subfamily A member 1)
- ITGB2 (integrin subunit beta 2)
- CA2 (carbonic anhydrase 2)
- HTT (huntingtin)
- LEP (leptin)
- WT1 (WT1 transcription factor)
- COL2A1 (collagen type II alpha 1 chain)
- RBP2 (retinol binding protein 2)
